Organism: Homo sapiens
Source: Harmonizome dataset DrugBank Drug Targets
Set type: drug
Association: protein-drug associations by manual literature curation
Measurement: association by literature curation

Genes (11):
- ADH1A (alcohol dehydrogenase 1A (class I), alpha polypeptide)
- ADH1B (alcohol dehydrogenase 1B (class I), beta polypeptide)
- ADH1C (alcohol dehydrogenase 1C (class I), gamma polypeptide)
- CYP1A1 (cytochrome P450 family 1 subfamily A member 1)
- CYP2B6 (cytochrome P450 family 2 subfamily B member 6)
- CYP2E1 (cytochrome P450 family 2 subfamily E member 1)
- CYP4A11 (cytochrome P450 family 4 subfamily A member 11)
- GABRA1 (gamma-aminobutyric acid type A receptor subunit alpha1)
- GLRA1 (glycine receptor alpha 1)
- GLRA2 (glycine receptor alpha 2)
- GRIN3A (glutamate ionotropic receptor NMDA type subunit 3A)

Set: Ethanol
A primary alcohol that is ethane in which one of the hydrogens is substituted by a hydroxy group. (Chemical Entities of Biological Interest Ontology, CHEBI_16236)
Link: http://www.drugbank.ca/drugs/DB00898
